# BASC complex (BRCA1-associated genome surveillance complex)

Organism: Homo sapiens
Source: Harmonizome dataset CORUM Protein Complexes
Set type: protein complex
Association: protein-protein complex associations from curated complexes
Measurement: association by literature curation

Genes (12):
- ATM (ATM serine/threonine kinase)
- BLM (BLM RecQ like helicase)
- BRCA1 (BRCA1 DNA repair associated)
- MLH1 (mutL homolog 1)
- MRE11 (MRE11 double strand break repair nuclease)
- MSH2 (mutS homolog 2)
- MSH6 (mutS homolog 6)
- NBN (nibrin)
- RAD50 (RAD50 double strand break repair protein)
- RFC1 (replication factor C subunit 1)
- RFC2 (replication factor C subunit 2)
- RFC4 (replication factor C subunit 4)

Link: http://mips.helmholtz-muenchen.de/genre/proj/corum/complexdetails.html?id=433
